Organism: Mus musculus
Source: Gene Ontology annotations
Aspect: molecular function
Further genes annotated only to more specific terms: 471
Evidence codes: IBA biological aspect of ancestor; IDA direct assay; IEA electronic annotation; IMP mutant phenotype; ISO sequence orthology; ISS sequence or structural similarity; NAS non-traceable author statement; TAS traceable author statement

Genes annotated directly (12):
- Mip (major intrinsic protein of lens fiber): enables, NAS PMID:1840563; IEA
- Trpa1: enables, IDA PMID:15483558
- Bax (BCL2-associated X protein): enables, ISS; IBA; IEA; ISO
- P2rx7: enables, IMP PMID:18519738; ISO PMID:18519738
- Aqp9 (aquaporin 9): enables, IDA (has input arsenite(1-)) PMID:11972053; IEA; ISO
- Mpv17 (MpV17 mitochondrial inner membrane protein): enables, ISS; IBA; ISO
- Pkd2: enables, IMP PMID:18235088
- Bcl2 (B cell leukemia/lymphoma 2): enables, IBA; IEA; ISO
- Chrnb1 (cholinergic receptor nicotinic beta 1 subunit): enables, IEA; ISO
- Gja1 (gap junction protein, alpha 1): enables, TAS
- Cldn17 (claudin 17): enables, IEA; ISO
- Ano9 (anoctamin 9): enables, IDA PMID:36330924; IEA; ISO

Genes annotated directly: enables, IBA (8):
- Bak1 (BCL2-antagonist/killer 1)
- Bcl2a1a (B cell leukemia/lymphoma 2 related protein A1a)
- Bcl2a1d (B cell leukemia/lymphoma 2 related protein A1d)
- Bcl2l1 (BCL2-like 1)
- Bcl2l10 (Bcl2-like 10)
- Bcl2l2 (BCL2-like 2)
- Bok (BCL2-related ovarian killer)
- Mcl1 (myeloid cell leukemia sequence 1)

Genes annotated directly: enables, IEA (16):
Aqp1 Aqp11 Aqp12 Aqp2 Aqp3 Aqp4 Aqp5 Aqp6 Aqp7 Aqp8 Best1 Best2 Best3 Panx1 Panx2 Panx3

Shown not to apply (1):
- Tmem266 (transmembrane protein 266): enables, ISS

GO term: channel activity
Enables the energy-independent facilitated diffusion of a solute through a transmembrane aqueous pore or channel. Stereospecificity is not exhibited but this transport may be specific for a particular molecular species or class of molecules.
Identifier: GO:0015267
Synonyms: channel/pore class transporter activity; nonselective channel activity
Parent terms: is a passive transmembrane transporter activity
Child terms with annotated genes: monoatomic ion channel activity (436); ammonium channel activity (9); water channel activity (12); glycerol channel activity (4); methylammonium channel activity (1); urea channel activity (4); wide pore channel activity (44); gated channel activity (316); narrow pore channel activity (16); hydrogen peroxide channel activity (3); bicarbonate channel activity (2)
